Organism: Homo sapiens
Source: Enrichr library PhenGenI Association 2021
Set type: genes mapped to variants associated with a trait
Resource: https://www.ncbi.nlm.nih.gov/gap/phegeni

Genes (13):
INSC, LINC01619, DYRK2, NCAM1, CAMK4, DAPK3, NTAN1P3, MRPS17P3, RPL23AP62, DSCAM, DCN, VDAC1P7, SOX6

Set: Language
